Organism: Mus musculus
Source: Alliance of Genome Resources curated wild-type expression
Aspect: anatomical structure

Genes expressed here (30):
- Adamts4 (ADAM metallopeptidase with thrombospondin type 1 motif 4): (TS28, knock-in reporter)
- Artn (artemin): (TS28, immunohistochemistry) PMID:19580811
- Brd2 (bromodomain containing 2): (TS28, RNA in situ) PMID:9811568
- Cdh1 (cadherin 1): (TS28, immunohistochemistry) PMID:8821035
- Ctnna1 (catenin alpha 1): (TS28, immunohistochemistry) PMID:8821035
- Ctnnb1 (catenin beta 1): (TS28, immunohistochemistry) PMID:8821035
- Dcpp1 (demilune cell and parotid protein 1): (TS28, RNA in situ) PMID:16239302; (TS28, immunohistochemistry) PMID:16239302
- E2f4 (E2F transcription factor 4): (TS28, immunohistochemistry) PMID:17383628
- Foxj1 (forkhead box J1): (TS28, immunohistochemistry) PMID:10423398
- Inhba (inhibin beta-A): (TS28, immunohistochemistry) PMID:17071781
- Inhbb (inhibin beta-B): (TS28, immunohistochemistry) PMID:17071781
- Jup (junction plakoglobin): (TS28, immunohistochemistry) PMID:8821035
- Lhfpl2 (lipoma HMGIC fusion partner-like 2): (TS28, RNA in situ) PMID:26964900
- Nat2 (N-acetyltransferase 2 (arylamine N-acetyltransferase)): (TS28, immunohistochemistry) PMID:17896208
- Nr6a1 (nuclear receptor subfamily 6, group A, member 1): (TS28, knock-in reporter) PMID:19164181; (TS28, immunohistochemistry) PMID:19164181
- Pltp (phospholipid transfer protein): (TS28, RNA in situ) PMID:15832314
- Prdx2 (peroxiredoxin 2): (TS28, immunohistochemistry) PMID:19899112
- Psap (prosaposin): (TS28, RNA in situ) PMID:7992842
- Ret (ret proto-oncogene): (TS28, immunohistochemistry) PMID:19580811
- Ric8a (RIC8 guanine nucleotide exchange factor A): (TS28, immunohistochemistry) PMID:26062014
- Sdc4 (syndecan 4): (TS24, RNA in situ)
- Stra6 (stimulated by retinoic acid gene 6): (TS24, RNA in situ) PMID:9203140
- Tbx2 (T-box 2): (TS28, RNA in situ) PMID:22223620
- Tdg (thymine DNA glycosylase): (TS28, RNA in situ) PMID:9794235
- Tgfbr1 (transforming growth factor, beta receptor I): (TS28, immunohistochemistry) PMID:11675471
- Tnfaip2 (tumor necrosis factor, alpha-induced protein 2): (TS28, RNA in situ) PMID:8106408
- Trim24 (tripartite motif-containing 24): (TS28, RNA in situ) PMID:10525195
- Trp63 (transformation related protein 63): (TS28, immunohistochemistry) PMID:15922574
- Tubb4a (tubulin, beta 4A class IVA): (TS28, immunohistochemistry) PMID:10423398
- Tubb4b (tubulin, beta 4B class IVB): (TS28, immunohistochemistry) PMID:10423398

Further genes annotated to more specific terms (3):
- Crocc (ciliary rootlet coiled-coil, rootletin)
- Cfap206 (cilia and flagella associated protein 206)
- Cfap161 (cilia and flagella associated protein 161)

Structure: epithelial layer of oviduct
Identifier: EMAPA:29043
Parent terms: part of oviduct
Child terms with annotated genes: ciliated columnar oviduct epithelium (4)
